Organism: Homo sapiens
Source: Enrichr library GO Biological Process 2026
Set type: genes annotated to a Gene Ontology biological process
Resource: http://www.geneontology.org/

Genes (90):
ADRA2A, ADTRP, AKR1C1, AKR1C2, AKR1C3, AKR1C4, AR, ARID5A, ATP1A1, ATP1A2, ATP1A3, AVPR1A, AVPR1B, AVPR2, BCAS3, BRD8, CACNA1H, CAV1, CCKAR, CDK12, CLDN18, CRHBP, CTSB, CTSH, CTSL,
CTSS, CYP11A1, CYP11B1, CYP11B2, ESR1, GCK, GHR, GNRHR, GPER1, GPR150, GPR22, HCRTR1, HCRTR2, HSPA1A, HSPA1B, HSPA8, INPP5K, LEP, LHCGR, MED1, MEF2C, MGARP, NCOA1, NCOA2, NCOA3,
NCOA4, NKX3-1, NPFFR1, NPFFR2, NR3C1, NR4A3, NSMF, OCSTAMP, OXTR, PAX8, PELP1, PROKR1, PROKR2, QRFPR, RAMP1, RAMP2, RAMP3, RARA, ROBO2, SERPINB9, SFR1, SFRP1, SLC5A5, SLIT2, SLIT3,
SOCS2, SOST, SRC, STAT3, STAT5B, TFPI, THRB, TRIM24, UBE2L3, UCP1, URI1, WBP2, WT1, XBP1, ZFP36L1

Gene list: Cellular Response to Hormone Stimulus (GO:0032870)
